GO term: alkaline phosphatase activity
Species: Homo sapiens
Database: Gene Ontology annotations
Description: Catalysis of the reaction: a phosphate monoester + H2O = an alcohol + phosphate, with an alkaline pH optimum.
Identifier: GO:0004035
Parent terms: is a phosphatase activity
Aspect: molecular function
Evidence codes: IBA biological aspect of ancestor; IDA direct assay; IEA electronic annotation; ISS sequence or structural similarity; NAS non-traceable author statement

Genes annotated directly (4):
- ALPP (alkaline phosphatase, placental): enables, IDA PMID:1939159; IDA PMID:2133555; NAS PMID:3042787; IEA; 1 more
- ALPL (alkaline phosphatase, biomineralization associated): enables, IDA PMID:12162492; IDA PMID:33821301; IEA; IBA
- ALPG (alkaline phosphatase, germ cell): enables, IDA PMID:1939159; NAS PMID:2162249; IEA; IBA
- ALPI (alkaline phosphatase, intestinal): enables, NAS PMID:2841341; IEA; ISS; IBA

Shown not to apply (2):
- CILP (cartilage intermediate layer protein): enables, IDA PMID:12746903
- CILP2 (cartilage intermediate layer protein 2): enables, IDA PMID:12746903
